Transcription factor: ZNF786 (zinc finger protein 786)
Species: Homo sapiens
Database: ChEA3 tissue library, osteoblast
Content: genes co-expressed with the factor in samples of this tissue

Co-expressed genes (300):
PPP1R3D, ZSCAN25, ZNF324, COL1A2, DDI2, ZNF425, NUTM2B, ZNF324B, PCF11, RNF216, ZNF746, TADA2B, ZNF518B, ZNF74, NSD1, NACC2, MPZL1, RHOBTB1, MID2, ARHGAP10, ZNF235, IFRD1, PRR14L, ZNF485, NUFIP2,
ATAD2B, FOXO3B, DICER1, GJA1, CDK8, USP38, LENG9, B3GALT6, ZNF516, ZBTB10, TMCC1, CRK, PUM1, SERPINH1, PARG, MID1IP1, ZNF623, GOLGA3, FANCF, KBTBD6, DIP2B, DNMT3A, ZKSCAN5, PWWP2B, MED13L,
TMX2P1, RBM15B, PPP2R5A, KPNA6, ZNF263, ZNF879, CDYL, AKR1E2, NUDT16L2P, C6orf47, BRD1, FOXK1, ATXN1, FBH1, ZNF407, ZNF286A, RIT1, ASCC3, PDXDC1, ZNF260, NID2, TRIM13, KAT14, DUSP10, ZNF221,
FBXO30, SLC16A7, SMG1P4, RNF180, L3MBTL3, INPP5A, ZNF658, CDC37L1, TXLNA, ZNF236, PTPN13, MGA, TUSC1, UBR2, TMEM33, SNX18, ZNF586, RANBP2, ZNF30, ZBTB34, COL5A2, ZNF644, SYNC, ZBED1, FAM120A,
GAN, ZNF398, TMEM92, AC004980.7, PTCD1, ZSCAN29, MARK3, CSNK1A1, CUL5, TIGD2, CEBPA, MTDH, ZNF227, PTEN, LETM1, LARP1, GATAD1, ZNF570, ARHGEF11, KLHL21, ZRANB1, LAMB1, KLHL18, HELZ, ZZZ3,
PDZD8, OSBPL9, FAM53B, LRIG3, RIMBP3, ZNF24, KDM5B, NAA30, CDK13, PELI2, TMEM184C, HERC2, CTBP1, HECTD1, ZBTB43, ZNF81, TSPYL5, NTN3, ANKRD13C, MEIS3P1, FAM185A, DMRTA1, ARID1B, ECPAS, ZNF69,
MTCL1, ZNF813, C19orf12, LMTK2, BICD2, ANKRD17, AC023908.1, RNF217, EIF2AK4, SLC35F6, TMEM64, SH3PXD2B, SPECC1L, RREB1, AXIN1, BIRC6, TET2, SKIC3, DDX18P5, UBE3C, KANSL1, DYRK2, PCDH18, ZNF71, CSNK1G2P1,
HERC1, BEND3P3, NCOR1, RP11-231C14.6, IRGQ, TRIO, ZBTB40, PANK1, MAP3K1, TAS2R15P, CELF1, ZNF549, ZFP30, ZC3H11A, TECPR2, SEPSECS, TNKS2, WDR7, DSE, RBM12B, ANKRD27, ZNF613, PHF20L1, CCDC174, DYRK1A,
KLHDC8B, DTD2, PLEKHA8, TUT7, PIKFYVE, CDIN1, SENP5, USP47, ZNF566, AMMECR1, EPC1, RNF41, PALM2AKAP2, ZNF780A, DOCK1, TBC1D14, DNAJC16, TIGD5, COP1, VPS50, MIB1, LNX2, ENAH, B3GALNT2, UBR5,
NCK2, PHACTR2, RP11-894J14.5, PPARA, ZNF33B, UBE4B, LPAR6, RP11-177B4.1, SNRK, SYDE2, CHD9, DLG5, ZBED6, LPP, PIGM, ADAMTS9, ZCCHC2, NNT, SLC2A10, RP11-98J23.2, ZNF564, CCDC126, ZNF845, ANGPTL3, TMEM185B,
MED13, TCAF1P1, TASOR2, RNF216P1, ZNF322, TULP4, TNPO3, SAYSD1, ZNF134, SOAT1, ABCC4, ST3GAL2, HAPSTR1, ZBTB24, KLHL28, FUT4, RIOX2, TRIM35, SMAD4, GCC1, NFATC3, SLC30A7, TP53BP2, MSL2, ZNF491,
ZCCHC7, ZNF480, RO60, DNAJB7, ZNF490, RP11-64D22.1, HIF1A, CTC-527H23.1, ERLN, RP11-113D6.10, KDM5A, LYSMD1, CSNK1G3, ZNF75D, FAM27E3, TTPAL, LARP1B, RMND5A, ZNF616, JAK1, SBNO1, TRAPPC8, NUDT4, ZNF112, CACFD1
